histone H3Y41 kinase activity
Macaca mulatta, Gene Ontology annotations

Catalysis of the reaction: histone H3-tyrosine (position 41) + ATP = histone H3-phosphotyrosine (position 41) + ADP. This reaction is the addition of a phosphate group to the tyrosine residue at position 41 of histone H3.

Identifier: GO:0035401
Synonyms: histone H3-Y41 kinase activity; histone kinase activity (H3-Y41 specific); histone tyrosine kinase activity (H3-Y41 specific); histone-tyrosine kinase activity (H3-Y41 specific)
Parent terms: is a protein tyrosine kinase activity; is a histone H3 kinase activity
Aspect: molecular function
Evidence codes: IEA electronic annotation

Genes annotated directly (1):
- JAK2 (Janus kinase 2): enables, IEA
